Organism: Saccharomyces cerevisiae S288C
Source: Saccharomyces Genome Database phenotype annotations (part 2 of 2)

Genes whose perturbation gives this phenotype, continued:
- PAN2: null, competitive growth, sensitivity increased two-fold or greater PMID:19324962
- PAN3: null, competitive growth, sensitivity increased two-fold or greater PMID:19324962
- PAR32: null, competitive growth, sensitivity increased two-fold or greater PMID:19324962; null, systematic mutation set, medium response based on drop-test screening PMID:19324962
- PAU23: null, competitive growth, sensitivity increased two-fold or greater PMID:19324962
- PBP1: null, competitive growth, sensitivity increased two-fold or greater PMID:19324962; null, systematic mutation set, weak response based on drop-test screening PMID:19324962
- PDA1: null, systematic mutation set, weak response based on drop-test screening PMID:19324962
- PDB1: null, competitive growth, sensitivity increased two-fold or greater PMID:19324962
- PDC1: null, competitive growth, sensitivity increased two-fold or greater PMID:19324962
- PDR1: null, competitive growth, sensitivity increased two-fold or greater PMID:19324962
- PEP12: null, systematic mutation set, weak response based on drop-test screening PMID:19324962
- PEP5: null, systematic mutation set, strong response based on drop-test screening PMID:19324962
- PER1: null, competitive growth, sensitivity increased two-fold or greater PMID:19324962
- PET111: null, competitive growth, sensitivity increased two-fold or greater PMID:19324962
- PET117: null, competitive growth, sensitivity increased two-fold or greater PMID:19324962
- PET122: null, competitive growth, sensitivity increased two-fold or greater PMID:19324962
- PET191: null, competitive growth, sensitivity increased two-fold or greater PMID:19324962
- PET494: null, competitive growth, sensitivity increased two-fold or greater PMID:19324962
- PET54: null, competitive growth, sensitivity increased two-fold or greater PMID:19324962
- PET8: null, competitive growth, sensitivity increased two-fold or greater PMID:19324962
- PEX1: null, competitive growth, sensitivity increased two-fold or greater PMID:19324962
- PEX10: null, competitive growth, sensitivity increased two-fold or greater PMID:19324962
- PEX12: null, competitive growth, sensitivity increased two-fold or greater PMID:19324962; null, systematic mutation set, weak response based on drop-test screening PMID:19324962
- PEX13: null, competitive growth, sensitivity increased two-fold or greater PMID:19324962
- PEX14: null, competitive growth, sensitivity increased two-fold or greater PMID:19324962
- PEX15: null, competitive growth, sensitivity increased two-fold or greater PMID:19324962
- PEX17: null, competitive growth, sensitivity increased two-fold or greater PMID:19324962
- PEX19: null, competitive growth, sensitivity increased two-fold or greater PMID:19324962
- PEX2: null, competitive growth, sensitivity increased two-fold or greater PMID:19324962
- PEX22: null, competitive growth, sensitivity increased two-fold or greater PMID:19324962
- PEX25: null, competitive growth, sensitivity increased two-fold or greater PMID:19324962
- PEX29: null, competitive growth, sensitivity increased two-fold or greater PMID:19324962
- PEX3: null, competitive growth, sensitivity increased two-fold or greater PMID:19324962
- PEX30 (peroxisome biogenesis protein): null, competitive growth, sensitivity increased two-fold or greater PMID:19324962
- PEX4: null, competitive growth, sensitivity increased two-fold or greater PMID:19324962
- PEX5: null, competitive growth, sensitivity increased two-fold or greater PMID:19324962
- PEX6: null, competitive growth, sensitivity increased two-fold or greater PMID:19324962
- PEX8 (Pex8p): null, competitive growth, sensitivity increased two-fold or greater PMID:19324962
- PGD1: null, competitive growth, sensitivity increased two-fold or greater PMID:19324962
- PHA2: null, competitive growth, sensitivity increased two-fold or greater PMID:19324962
- PHB1: null, competitive growth, sensitivity increased two-fold or greater PMID:19324962
- PHO23: null, competitive growth, sensitivity increased two-fold or greater PMID:19324962
- PHO5: null, systematic mutation set, weak response based on drop-test screening PMID:19324962
- PHO80: null, classical genetics PMID:18033801; null, competitive growth, sensitivity increased two-fold or greater PMID:19324962; null, systematic mutation set, strong response based on drop-test screening PMID:19324962
- PHO85: null, classical genetics PMID:18033801; null, systematic mutation set, strong response based on drop-test screening PMID:19324962
- PIM1: null, competitive growth, sensitivity increased two-fold or greater PMID:19324962
- PIN4: null, competitive growth, sensitivity increased two-fold or greater PMID:19324962
- PKH2: null, competitive growth, sensitivity increased two-fold or greater PMID:19324962
- PKH3: null, competitive growth, sensitivity increased two-fold or greater PMID:19324962
- POM34: null, competitive growth, sensitivity increased two-fold or greater PMID:19324962
- POR1 (porin POR1): null, systematic mutation set, weak response based on drop-test screening PMID:19324962
- PRS3: null, systematic mutation set, medium response based on drop-test screening PMID:19324962
- PRY1: null, competitive growth, sensitivity increased two-fold or greater PMID:19324962
- PSD1: null, competitive growth, sensitivity increased two-fold or greater PMID:19324962
- PSD2: null, competitive growth, sensitivity increased two-fold or greater PMID:19324962
- PSP2: null, competitive growth, sensitivity increased two-fold or greater PMID:19324962
- PTC1: null, competitive growth, sensitivity increased two-fold or greater PMID:19324962; null, systematic mutation set, medium response based on drop-test screening PMID:19324962
- PTC7: null, competitive growth, sensitivity increased two-fold or greater PMID:19324962
- PTK2: null, competitive growth, sensitivity increased two-fold or greater PMID:19324962
- QCR2: null, competitive growth, sensitivity increased two-fold or greater PMID:19324962
- QCR6: null, competitive growth, sensitivity increased two-fold or greater PMID:19324962
- QCR7: null, competitive growth, sensitivity increased two-fold or greater PMID:19324962
- QCR8: null, competitive growth, sensitivity increased two-fold or greater PMID:19324962
- QCR9: null, competitive growth, sensitivity increased two-fold or greater PMID:19324962
- RAD6: null, systematic mutation set, medium response based on drop-test screening PMID:19324962
- RAI1: null, systematic mutation set, strong response based on drop-test screening PMID:19324962
- RAT1: conditional, classical genetics PMID:19324962
- RCE1: null, competitive growth, sensitivity increased two-fold or greater PMID:19324962
- RCF1: null, competitive growth, sensitivity increased two-fold or greater PMID:19324962
- RCY1: null, competitive growth, sensitivity increased two-fold or greater PMID:19324962
- RDI1: null, systematic mutation set, strong response based on drop-test screening PMID:19324962
- REF2: null, systematic mutation set, medium response based on drop-test screening PMID:19324962
- REG1: null, competitive growth, sensitivity increased two-fold or greater PMID:19324962; null, systematic mutation set, medium response based on drop-test screening PMID:19324962
- RFM1: null, competitive growth, sensitivity increased two-fold or greater PMID:19324962; null, systematic mutation set, weak response based on drop-test screening PMID:19324962
- RHO4: null, competitive growth, sensitivity increased two-fold or greater PMID:19324962
- RIM101: null, competitive growth, sensitivity increased two-fold or greater PMID:19324962
- RIM13: null, competitive growth, sensitivity increased two-fold or greater PMID:19324962
- RIM20: null, competitive growth, sensitivity increased two-fold or greater PMID:19324962
- RIM21: null, competitive growth, sensitivity increased two-fold or greater PMID:19324962
- RIM8: null, competitive growth, sensitivity increased two-fold or greater PMID:19324962
- RIP1: null, competitive growth, sensitivity increased two-fold or greater PMID:19324962
- RIT1: null, competitive growth, sensitivity increased two-fold or greater PMID:19324962
- RKM2 (protein-lysine N-methyltransferase): null, competitive growth, sensitivity increased two-fold or greater PMID:19324962
- RMD5 (ubiquitin-protein ligase RMD5): null, competitive growth, sensitivity increased two-fold or greater PMID:19324962
- RMD9: null, competitive growth, sensitivity increased two-fold or greater PMID:19324962
- RPB9: null, systematic mutation set, strong response based on drop-test screening PMID:19324962
- RPE1: null, systematic mutation set, medium response based on drop-test screening PMID:19324962
- RPL21A (60S ribosomal protein eL21 RPL21A): null, systematic mutation set, medium response based on drop-test screening PMID:19324962
- RPL8B: null, competitive growth, sensitivity increased two-fold or greater PMID:19324962
- RPS11A: null, competitive growth, sensitivity increased two-fold or greater PMID:19324962
- RRG1: null, competitive growth, sensitivity increased two-fold or greater PMID:19324962
- RRP6: null, competitive growth, sensitivity increased two-fold or greater PMID:19324962
- RSB1: null, competitive growth, sensitivity increased two-fold or greater PMID:19324962
- RSC1: null, systematic mutation set, strong response based on drop-test screening PMID:19324962
- RSM23: null, competitive growth, sensitivity increased two-fold or greater PMID:19324962
- RSM25: null, competitive growth, sensitivity increased two-fold or greater PMID:19324962
- RTC1: null, competitive growth, sensitivity increased two-fold or greater PMID:19324962; null, systematic mutation set, weak response based on drop-test screening PMID:19324962
- RTC2: null, competitive growth, sensitivity increased two-fold or greater PMID:19324962
- RTC6: null, competitive growth, sensitivity increased two-fold or greater PMID:19324962
- RXT2: null, competitive growth, sensitivity increased two-fold or greater PMID:19324962
- SAC1: null, systematic mutation set, strong response based on drop-test screening PMID:19324962
- SAC3 (Sac3p): null, systematic mutation set, strong response based on drop-test screening PMID:19324962
- SAC7: null, competitive growth, sensitivity increased two-fold or greater PMID:19324962
- SAG1 (Sag1p): null, competitive growth, sensitivity increased two-fold or greater PMID:19324962
- SAP155: null, competitive growth, sensitivity increased two-fold or greater PMID:19324962; null, systematic mutation set, strong response based on drop-test screening PMID:19324962
- SAT4: null, competitive growth, sensitivity increased two-fold or greater PMID:19324962
- SCS2: null, competitive growth, sensitivity increased two-fold or greater PMID:19324962
- SDC1: null, competitive growth, sensitivity increased two-fold or greater PMID:19324962
- SEA4 (Sea4p): null, competitive growth, sensitivity increased two-fold or greater PMID:19324962
- SEC22: null, competitive growth, sensitivity increased two-fold or greater PMID:19324962
- SET3: null, competitive growth, sensitivity increased two-fold or greater PMID:19324962
- SFM1: null, competitive growth, sensitivity increased two-fold or greater PMID:19324962
- SHE9: null, competitive growth, sensitivity increased two-fold or greater PMID:19324962
- SHY1: null, competitive growth, sensitivity increased two-fold or greater PMID:19324962
- SIF2: null, competitive growth, sensitivity increased two-fold or greater PMID:19324962
- SIN4: null, systematic mutation set, weak response based on drop-test screening PMID:19324962
- SIS2: null, competitive growth, sensitivity increased two-fold or greater PMID:19324962
- SIT4: null, systematic mutation set, strong response based on drop-test screening PMID:19324962
- SIW14: null, competitive growth, sensitivity increased two-fold or greater PMID:19324962; null, systematic mutation set, medium response based on drop-test screening PMID:19324962
- SLG1: null, competitive growth, sensitivity increased two-fold or greater PMID:19324962
- SLM4: null, competitive growth, sensitivity increased two-fold or greater PMID:19324962
- SLM5: null, competitive growth, sensitivity increased two-fold or greater PMID:19324962
- SLS1: null, competitive growth, sensitivity increased two-fold or greater PMID:19324962
- SMI1: null, competitive growth, sensitivity increased two-fold or greater PMID:19324962; null, systematic mutation set, medium response based on drop-test screening PMID:19324962
- SNF1: null, systematic mutation set, medium response based on drop-test screening PMID:19324962
- SNF2: null, systematic mutation set, strong response based on drop-test screening PMID:19324962
- SNF4: null, systematic mutation set, weak response based on drop-test screening PMID:19324962
- SNF6: null, systematic mutation set, strong response based on drop-test screening PMID:19324962
- SNF7: null, competitive growth, sensitivity increased two-fold or greater PMID:19324962
- SNO1: null, competitive growth, sensitivity increased two-fold or greater PMID:19324962
- SNQ2: null, systematic mutation set, strong response based on drop-test screening PMID:19324962
- SNT1: null, competitive growth, sensitivity increased two-fold or greater PMID:19324962
- SNX4 (Snx4p): null, competitive growth, sensitivity increased two-fold or greater PMID:19324962
- SOD1: null, competitive growth, sensitivity increased two-fold or greater PMID:19324962; null, systematic mutation set, medium response based on drop-test screening PMID:19324962
- SOK2: null, competitive growth, sensitivity increased two-fold or greater PMID:19324962
- SPE1: null, competitive growth, sensitivity increased two-fold or greater PMID:19324962
- SPE2: null, competitive growth, sensitivity increased two-fold or greater PMID:19324962
- SPE3: null, competitive growth, sensitivity increased two-fold or greater PMID:19324962
- SPO14: null, competitive growth, sensitivity increased two-fold or greater PMID:19324962
- SPT20: null, systematic mutation set, strong response based on drop-test screening PMID:19324962
- SPT3: null, competitive growth, sensitivity increased two-fold or greater PMID:19324962; null, systematic mutation set, strong response based on drop-test screening PMID:19324962
- SPT4: null, competitive growth, sensitivity increased two-fold or greater PMID:19324962; null, systematic mutation set, weak response based on drop-test screening PMID:19324962
- SPT7: null, systematic mutation set, strong response based on drop-test screening PMID:19324962
- SPT8: null, competitive growth, sensitivity increased two-fold or greater PMID:19324962; null, systematic mutation set, strong response based on drop-test screening PMID:19324962
- SSQ1: null, systematic mutation set, strong response based on drop-test screening PMID:19324962
- SST2: null, competitive growth, sensitivity increased two-fold or greater PMID:19324962
- STB5: null, systematic mutation set, medium response based on drop-test screening PMID:19324962
- STD1: null, competitive growth, sensitivity increased two-fold or greater PMID:19324962
- STE11: null, competitive growth, sensitivity increased two-fold or greater PMID:19324962
- STP2: null, competitive growth, sensitivity increased two-fold or greater PMID:19324962
- SUM1: null, competitive growth, sensitivity increased two-fold or greater PMID:19324962; null, systematic mutation set, weak response based on drop-test screening PMID:19324962
- SUR2: null, competitive growth, sensitivity increased two-fold or greater PMID:19324962
- SWA2: null, systematic mutation set, weak response based on drop-test screening PMID:19324962
- SWC3: null, competitive growth, sensitivity increased two-fold or greater PMID:19324962; null, systematic mutation set, medium response based on drop-test screening PMID:19324962
- SWC5: null, competitive growth, sensitivity increased two-fold or greater PMID:19324962; null, systematic mutation set, medium response based on drop-test screening PMID:19324962
- SWD1: null, systematic mutation set, medium response based on drop-test screening PMID:19324962
- SWD3: null, competitive growth, sensitivity increased two-fold or greater PMID:19324962
- SWR1: null, competitive growth, sensitivity increased two-fold or greater PMID:19324962; null, systematic mutation set, medium response based on drop-test screening PMID:19324962
- SWT1: null, competitive growth, sensitivity increased two-fold or greater PMID:19324962
- SWT21: null, competitive growth, sensitivity increased two-fold or greater PMID:19324962
- TAT1: null, systematic mutation set, strong response based on drop-test screening PMID:19324962
- TCO89: null, systematic mutation set, weak response based on drop-test screening PMID:19324962
- TDA5: null, competitive growth, sensitivity increased two-fold or greater PMID:19324962
- TDH1: null, competitive growth, sensitivity increased two-fold or greater PMID:19324962
- TEP1: null, competitive growth, sensitivity increased two-fold or greater PMID:19324962
- THI7: null, competitive growth, sensitivity increased two-fold or greater PMID:19324962
- THP1: null, systematic mutation set, strong response based on drop-test screening PMID:19324962
- THP3: null, systematic mutation set, medium response based on drop-test screening PMID:19324962
- THR1: null, systematic mutation set, weak response based on drop-test screening PMID:19324962
- TIF1: null, competitive growth, sensitivity increased two-fold or greater PMID:19324962
- TIF2: null, competitive growth, sensitivity increased two-fold or greater PMID:19324962
- TIF4632: null, competitive growth, sensitivity increased two-fold or greater PMID:19324962
- TIM13: null, competitive growth, sensitivity increased two-fold or greater PMID:19324962
- TNA1: null, competitive growth, sensitivity increased two-fold or greater PMID:19324962
- TOM70: null, competitive growth, sensitivity increased two-fold or greater PMID:19324962
- TPD3: null, systematic mutation set, strong response based on drop-test screening PMID:19324962
- TPS3: null, competitive growth, sensitivity increased two-fold or greater PMID:19324962
- TRP1: null, competitive growth, sensitivity increased two-fold or greater PMID:19324962
- TRP4: null, systematic mutation set, weak response based on drop-test screening PMID:19324962
- TRR2: null, competitive growth, sensitivity increased two-fold or greater PMID:19324962
- TRX1: null, competitive growth, sensitivity increased two-fold or greater PMID:19324962
- TUB3: null, competitive growth, sensitivity increased two-fold or greater PMID:19324962
- UBC8: null, competitive growth, sensitivity increased two-fold or greater PMID:19324962
- UBP13: null, competitive growth, sensitivity increased two-fold or greater PMID:19324962
- UBP15: null, competitive growth, sensitivity increased two-fold or greater PMID:19324962; null, systematic mutation set, strong response based on drop-test screening PMID:19324962
- UBR2: null, competitive growth, sensitivity increased two-fold or greater PMID:19324962
- UGO1: null, systematic mutation set, medium response based on drop-test screening PMID:19324962
- UME6 (DNA-binding transcriptional regulator UME6): null, systematic mutation set, strong response based on drop-test screening PMID:19324962
- URA1: null, competitive growth, sensitivity increased two-fold or greater PMID:19324962
- URA4: null, competitive growth, sensitivity increased two-fold or greater PMID:19324962
- UTH1: null, competitive growth, sensitivity increased two-fold or greater PMID:19324962
- VHR2: null, competitive growth, sensitivity increased two-fold or greater PMID:19324962
- VHS2: null, competitive growth, sensitivity increased two-fold or greater PMID:19324962
- VID24: null, competitive growth, sensitivity increased two-fold or greater PMID:19324962
- VID30: null, competitive growth, sensitivity increased two-fold or greater PMID:19324962
- VMA1: null, systematic mutation set, strong response based on drop-test screening PMID:19324962
- VMA11: null, systematic mutation set, weak response based on drop-test screening PMID:19324962
- VMA13 (H(+)-transporting V1 sector ATPase subunit H): null, systematic mutation set, weak response based on drop-test screening PMID:19324962
- VMA16: null, systematic mutation set, medium response based on drop-test screening PMID:19324962
- VMA2: null, systematic mutation set, medium response based on drop-test screening PMID:19324962
- VMA21: null, systematic mutation set, strong response based on drop-test screening PMID:19324962
- VMA22: null, systematic mutation set, medium response based on drop-test screening PMID:19324962
- VMA4: null, systematic mutation set, medium response based on drop-test screening PMID:19324962
- VMA6: null, systematic mutation set, medium response based on drop-test screening PMID:19324962
- VMA8: null, systematic mutation set, medium response based on drop-test screening PMID:19324962
- VPH2: null, systematic mutation set, strong response based on drop-test screening PMID:19324962
- VPS1: null, competitive growth, sensitivity increased two-fold or greater PMID:19324962
- VPS15: null, systematic mutation set, strong response based on drop-test screening PMID:19324962
- VPS16: null, systematic mutation set, strong response based on drop-test screening PMID:19324962
- VPS33: null, systematic mutation set, strong response based on drop-test screening PMID:19324962
- VPS34: null, systematic mutation set, strong response based on drop-test screening PMID:19324962
- VPS35: null, competitive growth, sensitivity increased two-fold or greater PMID:19324962
- VPS51: null, competitive growth, sensitivity increased two-fold or greater PMID:19324962
- VPS54: null, systematic mutation set, weak response based on drop-test screening PMID:19324962
- VPS69: null, competitive growth, sensitivity increased two-fold or greater PMID:19324962
- VPS71: null, competitive growth, sensitivity increased two-fold or greater PMID:19324962; null, systematic mutation set, weak response based on drop-test screening PMID:19324962
- VPS72: null, competitive growth, sensitivity increased two-fold or greater PMID:19324962
- VPS9: null, competitive growth, sensitivity increased two-fold or greater PMID:19324962
- VRP1: null, systematic mutation set, weak response based on drop-test screening PMID:19324962
- YAF9: null, competitive growth, sensitivity increased two-fold or greater PMID:19324962; null, systematic mutation set, medium response based on drop-test screening PMID:19324962
- YAL042C-A: null, competitive growth, sensitivity increased two-fold or greater PMID:19324962
- YBL012C: null, competitive growth, sensitivity increased two-fold or greater PMID:19324962
- YBR090C: null, competitive growth, sensitivity increased two-fold or greater PMID:19324962
- YBR209W: null, competitive growth, sensitivity increased two-fold or greater PMID:19324962
- YCP4: null, competitive growth, sensitivity increased two-fold or greater PMID:19324962
- YDL172C: null, competitive growth, sensitivity increased two-fold or greater PMID:19324962; null, systematic mutation set, medium response based on drop-test screening PMID:19324962
- YDR008C: null, competitive growth, sensitivity increased two-fold or greater PMID:19324962; null, systematic mutation set, strong response based on drop-test screening PMID:19324962
- YDR010C: null, competitive growth, sensitivity increased two-fold or greater PMID:19324962
- YDR114C (uncharacterized protein): null, competitive growth, sensitivity increased two-fold or greater PMID:19324962
- YDR193W: null, competitive growth, sensitivity increased two-fold or greater PMID:19324962
- YDR199W: null, competitive growth, sensitivity increased two-fold or greater PMID:19324962
- YDR230W: null, competitive growth, sensitivity increased two-fold or greater PMID:19324962
- YDR269C: null, competitive growth, sensitivity increased two-fold or greater PMID:19324962
- YDR271C: null, competitive growth, sensitivity increased two-fold or greater PMID:19324962
- YDR290W: null, systematic mutation set, medium response based on drop-test screening PMID:19324962
- YDR431W: null, competitive growth, sensitivity increased two-fold or greater PMID:19324962
- YDR445C: null, competitive growth, sensitivity increased two-fold or greater PMID:19324962
- YDR476C: null, competitive growth, sensitivity increased two-fold or greater PMID:19324962
- YDR509W: null, competitive growth, sensitivity increased two-fold or greater PMID:19324962
- YDR537C: null, competitive growth, sensitivity increased two-fold or greater PMID:19324962
- YEL045C: null, systematic mutation set, strong response based on drop-test screening PMID:19324962
- YER119C-A: null, competitive growth, sensitivity increased two-fold or greater PMID:19324962
- YFR035C: null, competitive growth, sensitivity increased two-fold or greater PMID:19324962
- YGL024W: null, competitive growth, sensitivity increased two-fold or greater PMID:19324962
- YGL152C: null, competitive growth, sensitivity increased two-fold or greater PMID:19324962
- YGP1: null, competitive growth, sensitivity increased two-fold or greater PMID:19324962
- YGR017W: null, competitive growth, sensitivity increased two-fold or greater PMID:19324962
- YGR064W: null, competitive growth, sensitivity increased two-fold or greater PMID:19324962
- YGR122W: null, competitive growth, sensitivity increased two-fold or greater PMID:19324962
- YGR182C: null, competitive growth, sensitivity increased two-fold or greater PMID:19324962
- YGR226C: null, competitive growth, sensitivity increased two-fold or greater PMID:19324962
- YGR228W: null, competitive growth, sensitivity increased two-fold or greater PMID:19324962
- YGR259C: null, competitive growth, sensitivity increased two-fold or greater PMID:19324962
- YHL005C: null, competitive growth, sensitivity increased two-fold or greater PMID:19324962
- YIA6: null, competitive growth, sensitivity increased two-fold or greater PMID:19324962
- YIM2: null, competitive growth, sensitivity increased two-fold or greater PMID:19324962
- YJL120W: null, competitive growth, sensitivity increased two-fold or greater PMID:19324962
- YJL175W: null, systematic mutation set, weak response based on drop-test screening PMID:19324962
- YJL211C: null, competitive growth, sensitivity increased two-fold or greater PMID:19324962
- YJR026W (gag protein): null, competitive growth, sensitivity increased two-fold or greater PMID:19324962
- YJR087W: null, competitive growth, sensitivity increased two-fold or greater PMID:19324962
- YKE2: null, competitive growth, sensitivity increased two-fold or greater PMID:19324962; null, systematic mutation set, strong response based on drop-test screening PMID:19324962
- YKL053W: null, competitive growth, sensitivity increased two-fold or greater PMID:19324962
- YKL115C: null, competitive growth, sensitivity increased two-fold or greater PMID:19324962
- YKL118W: null, systematic mutation set, medium response based on drop-test screening PMID:19324962
- YKL136W: null, competitive growth, sensitivity increased two-fold or greater PMID:19324962
- YKR073C: null, competitive growth, sensitivity increased two-fold or greater PMID:19324962
- YLL044W: null, competitive growth, sensitivity increased two-fold or greater PMID:19324962
- YLR169W: null, competitive growth, sensitivity increased two-fold or greater PMID:19324962
- YLR171W: null, competitive growth, sensitivity increased two-fold or greater PMID:19324962
- YLR177W (uncharacterized protein): null, competitive growth, sensitivity increased two-fold or greater PMID:19324962
- YLR202C: null, competitive growth, sensitivity increased two-fold or greater PMID:19324962
- YLR217W: null, competitive growth, sensitivity increased two-fold or greater PMID:19324962
- YLR255C: null, competitive growth, sensitivity increased two-fold or greater PMID:19324962
- YLR269C: null, competitive growth, sensitivity increased two-fold or greater PMID:19324962
- YLR278C (uncharacterized protein): null, competitive growth, sensitivity increased two-fold or greater PMID:19324962
- YLR279W: null, competitive growth, sensitivity increased two-fold or greater PMID:19324962
- YLR349W: null, competitive growth, sensitivity increased two-fold or greater PMID:19324962
- YLR358C: null, systematic mutation set, medium response based on drop-test screening PMID:19324962
- YML009C-A: null, competitive growth, sensitivity increased two-fold or greater PMID:19324962
- YML090W: null, competitive growth, sensitivity increased two-fold or greater PMID:19324962
- YML116W-A: null, competitive growth, sensitivity increased two-fold or greater PMID:19324962
- YMR031W-A: null, competitive growth, sensitivity increased two-fold or greater PMID:19324962
- YNL171C: null, systematic mutation set, strong response based on drop-test screening PMID:19324962
- YNL184C: null, competitive growth, sensitivity increased two-fold or greater PMID:19324962
- YNL235C: null, competitive growth, sensitivity increased two-fold or greater PMID:19324962
- YNR042W: null, competitive growth, sensitivity increased two-fold or greater PMID:19324962
- YOL035C: null, competitive growth, sensitivity increased two-fold or greater PMID:19324962
- YOL036W: null, competitive growth, sensitivity increased two-fold or greater PMID:19324962
- YOL050C: null, competitive growth, sensitivity increased two-fold or greater PMID:19324962
- YOR008C-A: null, competitive growth, sensitivity increased two-fold or greater PMID:19324962
- YOR072W: null, competitive growth, sensitivity increased two-fold or greater PMID:19324962; null, systematic mutation set, medium response based on drop-test screening PMID:19324962
- YOR325W: null, competitive growth, sensitivity increased two-fold or greater PMID:19324962
- YOR331C: null, systematic mutation set, medium response based on drop-test screening PMID:19324962
- YOR333C: null, competitive growth, sensitivity increased two-fold or greater PMID:19324962
- YOR366W: null, competitive growth, sensitivity increased two-fold or greater PMID:19324962
- YPR123C: null, competitive growth, sensitivity increased two-fold or greater PMID:19324962
- YPR197C: null, competitive growth, sensitivity increased two-fold or greater PMID:19324962
- YSA1: null, competitive growth, sensitivity increased two-fold or greater PMID:19324962
- YSC83: null, competitive growth, sensitivity increased two-fold or greater PMID:19324962
- YTA12: null, competitive growth, sensitivity increased two-fold or greater PMID:19324962

Phenotype: resistance to chemicals: decreased (cordycepin)
Parent terms: is a resistance to chemicals: decreased
